Compound: conessine
Species: Homo sapiens
Database: DSigDB
Evidence: PubChem bioassay activity

Targets (1):
- ABCB1 (ATP binding cassette subfamily B member 1)
